Organism: Homo sapiens
Source: Harmonizome dataset GO Molecular Function Annotations 2025
Set type: molecular function
Association: gene-molecular function associations from curated gene annotations
Measurement: association by literature curation

Genes (44):
- TRIM71 (tripartite motif containing 71)
- ZC3H10 (zinc finger CCCH-type containing 10)
- POU5F1 (POU class 5 homeobox 1)
- HNRNPA2B1 (heterogeneous nuclear ribonucleoprotein A2/B1)
- PRKRA (protein activator of interferon induced protein kinase EIF2AK2)
- AGO3 (argonaute RISC catalytic component 3)
- YBX1 (Y-box binding protein 1)
- PUM2 (pumilio RNA binding family member 2)
- HNRNPA1 (heterogeneous nuclear ribonucleoprotein A1)
- RBM4 (RNA binding motif protein 4)
- TUT4 (terminal uridylyl transferase 4)
- DHX9 (DExH-box helicase 9)
- ZC3H7B (zinc finger CCCH-type containing 7B)
- PNPT1 (polyribonucleotide nucleotidyltransferase 1)
- TLR7 (toll like receptor 7)
- ELAVL1 (ELAV like RNA binding protein 1)
- PIWIL4 (piwi like RNA-mediated gene silencing 4)
- AGO2 (argonaute RISC catalytic component 2)
- SPOUT1 (SPOUT domain containing methyltransferase 1)
- LIN28A (lin-28 RNA binding posttranscriptional regulator A)
- RBM10 (RNA binding motif protein 10)
- DICER1 (dicer 1, ribonuclease III)
- RC3H1 (ring finger and CCCH-type domains 1)
- ZC3H12A (zinc finger CCCH-type containing 12A)
- SOX2 (SRY-box transcription factor 2)
- TARBP2 (TARBP2 subunit of RISC loading complex)
- QKI (QKI, KH domain containing RNA binding)
- DND1 (DND microRNA-mediated repression inhibitor 1)
- PIWIL1 (piwi like RNA-mediated gene silencing 1)
- PUM1 (pumilio RNA binding family member 1)
- PIWIL3 (piwi like RNA-mediated gene silencing 3)
- PIWIL2 (piwi like RNA-mediated gene silencing 2)
- ZNF346 (zinc finger protein 346)
- ZC3H7A (zinc finger CCCH-type containing 7A)
- TEX19 (testis expressed 19)
- AGO1 (argonaute RISC component 1)
- HNRNPU (heterogeneous nuclear ribonucleoprotein U)
- TLR9 (toll like receptor 9)
- ARB2A (ARB2 cotranscriptional regulator A)
- AGO4 (argonaute RISC component 4)
- FMR1 (fragile X messenger ribonucleoprotein 1)
- DDX56 (DEAD-box helicase 56)
- MATR3 (matrin 3)
- TUT7 (terminal uridylyl transferase 7)

Gene list: regulatory RNA binding
Link: http://amigo.geneontology.org/amigo/term/GO:0061980
